Organism: Saccharomyces cerevisiae S288C
Source: Gene Ontology annotations
Aspect: biological process
Evidence codes: IGI genetic interaction; IMP mutant phenotype

Genes annotated directly (2):
- MYO2 (myosin 2): involved in, IGI with MLC1 PMID:12456647; IMP PMID:12456647
- SEC4 (Rab family GTPase SEC4): involved in, IGI with MLC1 PMID:12456647; IMP PMID:12456647

GO term: membrane addition at site of cytokinesis
Any process involved in the net addition of membrane at the site of cytokinesis; includes vesicle recruitment and fusion, local lipid synthesis and insertion.
Identifier: GO:0007107
Synonyms: cytokinesis, membrane recruitment/generation
Parent terms: is a cytokinetic process; is a membrane organization
